Phenotype: increased alveolar lamellar body number
Species: Rattus norvegicus
Database: Rat Genome Database, Mammalian Phenotype annotations
Description: greater number of the specialized secretory organelles found in the cytoplasm of type II pneumocytes and involved in the synthesis, secretion, and reutilization of pulmonary surfactant
Identifier: MP:0010891
Parent terms: is a abnormal alveolar lamellar body morphology

Genes whose perturbation gives this phenotype (1):
- Lrrk2 (leucine-rich repeat kinase 2): PMID:24244710
